Organism: Rattus norvegicus
Source: Gene Ontology annotations
Aspect: molecular function
Evidence codes: IEA electronic annotation; ISO sequence orthology

Genes annotated directly (1):
- Hvcn1: enables, IEA; ISO

Shown not to apply (1):
- Cybb (cytochrome b-245 beta chain): enables, ISO

GO term: voltage-gated proton channel activity
Enables the transmembrane transfer of a proton by a voltage-gated channel. A voltage-gated channel is a channel whose open state is dependent on the voltage across the membrane in which it is embedded.
Identifier: GO:0030171
Synonyms: voltage gated proton channel activity; voltage-dependent proton channel activity
Parent terms: is a proton channel activity; is a voltage-gated monoatomic cation channel activity
